Relations of Homo sapiens TAB2 in MSigDB transcription factor motif sets, through Pathway Commons

TAB2 has its expression controlled by ATF4; ETS2; GATA1; GTF3A; HSF1; HSF2; JUN; MAZ; MEIS1; MYOD1; PAX4; SP1; STAT5A; STAT5B; STAT6; TCF3; ZEB1.